Organism: Schizosaccharomyces pombe
Source: PomBase single-locus phenotype annotations

Genes whose perturbation gives this phenotype (11):
- mpa1 (protein Mpa1): mpa1delta (deletion, Western blot assay) PMID:28334955
- lon1 (Lon protease): lon1delta (deletion, Western blot assay) PMID:28334955
- shy1 (cytochrome c oxidase assembly protein Shy1): shy1delta (deletion, Western blot assay) PMID:39289458
- ppr10 (protein Ppr10): ppr10deltaPPR (partial_amino_acid_deletion, Knockdown, Western blot assay) PMID:34119521; ppr10delta (deletion, Western blot assay) PMID:28334955
- cbp6 (respiratory chain complex assembly protein Cbp6): cbp6delta (deletion, Electrophoretic mobility shift assay data) PMID:22349564
- ppr2 (PPR repeat-containing protein Ppr2): ppr2delta (deletion, Western blot assay) PMID:38499131
- mrh5 (RNA helicase): mrh5-E262A (amino_acid_mutation, Not assayed or wild type, Western blot assay) PMID:38499152; mrh5delta (deletion, Western blot assay) PMID:38499152; mrh5-D261A (amino_acid_mutation, Not assayed or wild type, Western blot assay) PMID:38499152
- mtf2 (translation protein): mtf2::kanMX6 (disruption, Not assayed or wild type, Western blot assay) PMID:29458562
- mss116 (ATP-dependent RNA helicase Mss116): mss116delta (deletion, Western blot assay) PMID:38604460
- mrf1 (peptide chain release factor): mrf1delta (deletion, Western blot assay) PMID:23892058
- mss51 (splicing suppressor Mss51): mss51delta (deletion, Electrophoretic mobility shift assay data) PMID:22349564

Phenotype: decreased mitochondrial protein level
A cell phenotype in which the amount of protein measured in the mitochondrion is lower than normal when the cell is in the vegetative growth phase of the life cycle. Total protein or a specific protein may be affected.
Identifier: FYPO:0003915
Synonyms: decreased level of mitochondrial proteins; decreased mitochondrial protein level during vegetative growth; decreased protein level in mitochondrion during vegetative growth; reduced mitochondrial protein level
Parent terms: is a decreased protein level during vegetative growth; is a altered level of substance in mitochondrion
